Organism: Homo sapiens
Source: Gene Ontology annotations
Aspect: biological process
Evidence codes: IDA direct assay; IEA electronic annotation; IEP expression pattern; ISS sequence or structural similarity

Genes annotated directly (13):
- HYAL3 (hyaluronidase 3): involved in, IEP PMID:11944887
- HYAL2 (hyaluronidase 2): involved in, IEP PMID:11944887
- TP53 (tumor protein p53): involved in, IEP (occurs in syncytiotrophoblast cell) PMID:20810912
- HSP90AA1 (heat shock protein 90 alpha family class A member 1): involved in, ISS
- JAK2 (Janus kinase 2): acts upstream of or within, IDA PMID:16280321
- CIITA (class II major histocompatibility complex transactivator): acts upstream of or within, IDA PMID:107465
- SKIL (SKI like proto-oncogene): involved in, IEP PMID:15967445
- JAK1 (Janus kinase 1): acts upstream of or within, IDA PMID:16280321
- HYAL1 (hyaluronidase 1): involved in, IDA PMID:11944887
- ETS1 (ETS proto-oncogene 1, transcription factor): involved in, IDA PMID:9266972
- MDM2 (MDM2 proto-oncogene): involved in, IEP PMID:20810912
- CYB5R4 (cytochrome b5 reductase 4): involved in, ISS
- ZC3H8 (zinc finger CCCH-type containing 8): involved in, IDA PMID:12153508

Genes annotated directly: involved in, IEA (5):
- GRM5 (glutamate metabotropic receptor 5)
- HPSE (heparanase)
- SLC29A1 (solute carrier family 29 member 1 (Augustine blood group))
- TNF (tumor necrosis factor)
- VPS54 (VPS54 subunit of GARP complex)

Further genes annotated to more specific terms (9):
SLC9A1, EHMT1, KAT7, CRIP1, SRD5A1, GRIA1, MEF2C, KDM6B, KDM5B

GO term: response to antibiotic
Any process that results in a change in state or activity of a cell or an organism (in terms of movement, secretion, enzyme production, gene expression, etc.) as a result of an antibiotic stimulus. An antibiotic is a chemical substance produced by a microorganism which has the capacity to inhibit the growth of or to kill other microorganisms.
Identifier: GO:0046677
Parent terms: is a response to chemical
Child terms with annotated genes: response to trichostatin A (1); response to fungicide (5); cellular response to antibiotic (5); response to actinomycin D (2)
